Organism: Homo sapiens
Source: ChEA3 tissue library, liver
Content: genes co-expressed with the factor in samples of this tissue

Co-expressed genes (300):
ZNF551, ZNF543, ZNF678, DDX6, ZNF776, CEP97, CEP192, ZNF724, G2E3, MIB1, ZNF850, DCP2, ZNF426, POMK, RBM15, ATM, ZNF460, BIRC6, RIF1, CPSF2, ZNF264, H2AC21, TASOR, PCNX4, PPIP5K2,
TRIP12, KDM5A, AQR, LNPEP, TAS2R64P, TRIM59, SMARCAD1, RANBP2, ZNF714, MMS22L, SMARCA5, LCOR, FRYL, MATR3, XPO4, IKZF2, LRBA, ZNF730, PIK3C3, USP37, AF131215.1, AFG2A, SMAD2, CAND1, ATP7A,
PPP6R3, EPG5, ZNF134, H2AC20, ZSCAN12, SCAF8, ZMYM4, RBM12B, PLCG2, ERCC6L2, TET1, ATAD2B, PUS7L, WRN, MGA, CLTC, ZNF451, REST, ZNF805, TAS2R19, MBOAT2, POFUT3, ZNF518B, ZNF260, TAS2R50,
CLASP2, USP24, USP34, BRCA2, NSD1, MFAP3, KIDINS220, GAPVD1, RP11-712B9.6, ZNF431, SP3, ZNF417, KLHL11, UBR1, CEP295, ZNF17, H3C13, FER, ZGRF1, ZNF286A, CREB1, ZNF845, NUP133, H2AC7, DCAF16,
PIKFYVE, PHF6, CNOT1, GSTCD, PRR14L, DYNC2H1, INTS2, ZNF708, APC, ZNF197, PRDM5, SLF2, VPS13B, CCP110, ACAP2, ZNF625, ZZZ3, NPAT, H4C5, NSD3, WDFY3, CDC27, RLIM, SLC60A2, SMCHD1,
MED23, GAB1, ATP6V0A2, ARID2, CBX5, PPP1R12A, DMXL1, DHX9, TBCK, GIGYF2, ATP11B, H4C14, MED28, TTF2, LRIG2, SP4, ASCC3, PLLP, RELCH, DHX15, YOD1, RALGAPA1P1, KNOP1P2, H2AC13, ANAPC1,
ALMS1, NAA15, RP11-631M21.7, BLTP1, STXBP5, EDRF1, BTBD7, NCBP1, KDM3B, STAG1, TRIM33, ZNF8, ERBIN, RO60, VPS13C, ZNF175, RP4-814D15.1, MAP3K1, WAPL, KLHL9, KNL1, ZFP30, CDK6, BCAT1, TAS2R30,
IREB2, H3C12, FOCAD, MCPH1, AC007256.5, GPATCH2L, DNAJB14, RNF169, ESCO2, ZNF407, TFDP2, HACE1, TTC21B, ZSCAN25, TTN, RANBP17, HSPD1P11, KIF18A, AC005042.2, NOL9, H2BC14, PCF11, PCM1, GTF2I, SPIN4,
HAUS6, BACH1, SLC39A10, NEDD1, MCM9, EPS15, TAFA2, BTRC, H2BC5, PBRM1, POLR2B, DIAPH3, ZNF207, MTREX, DICER1, ZSCAN23, H2BC8, TOP2B, MTF2, DDHD1, MDN1, H2BC10, BBX, KNTC1, PDS5A,
ASPM, SENP5, WDR7, H3C7, ZNF43, ARHGAP19, HELLS, RIC1, ZNF148, HIPK1, RP11-445J14.1, BRIP1, SENP6, SKIC3, ABRAXAS1, POLQ, LIN28B, BMP2K, CA8, RP11-598P20.3, H2AC8, ATF7IP, ZNF549, ARK2N, TASOR2,
RBL1, DPY19L2P1, MYO9A, TAS2R63P, ZNF100, HEATR1, HLTF, VPS13A, KCTD9P1, GDAP2, RP11-812I20.2, TMPO, H3C2, H3C11, MED13L, H2BC17, ZMYM1, H1-5, CTDSPL2, TPR, MPHOSPH9, PTAR1, ANKRD61, CENPI, NPM1P26,
PHIP, REV3L, PLK4, H2AC12, CHD9, SHPRH, H4C11, GTF3C3, ZNF225, UGGT2, AMMECR1, ZNF587B, RP11-52I18.1, ZNF530, FANCM, RBM12, CEP350, H2BC13, MAP3K4, FAT2, G3BP1, RICTOR, ZNF737, H4C6, H2BC26

Transcription factor: ZNF772 (zinc finger protein 772)
